Organism: Mus musculus
Source: Enrichr
Each entry lists genes associated with a phenotype.

Foxa2, Lhcgr, Ptprs, Nr2f2, Lepr, Timp1 (MP:0009021 absent estrus)
Fgf17, Foxb1, Kat6b, Pax5, Fgfr1, Otx1, En2, Mid1 (MP:0009038 decreased inferior colliculus size)
Tfap2d, En1, Lrp6 (MP:0009039 absent inferior colliculus)
Ryr1, Synm, Scn4a, Clcn1 (MP:0009046 muscle twitch)
Wwtr1, Hsd11b2, Nphs1, Nphp3, Bcl2 (MP:0009051 dilated distal convoluted tubules)
Ar, Wnt9b, Gata3 (MP:0009073 absent Wolffian ducts)
Apc, Cyp11b1, Aip (MP:0009078 adrenal gland hyperplasia)
Lhcgr, Crtc1, Fshr, Gnrhr, Npc1, Acvr2a, Cftr (MP:0009081 thin uterus)
Hoxa10, Adamts1, Cav1, Cyp11b1, Fshr, Drd2, Esr1, Chd2 (MP:0009082 uterus cysts)
Porcn, Igf2r, Nr2f2, Lzts2 (MP:0009085 abnormal uterine horn morphology)
Foxc1, Spo11, Fshr, Tbpl2, Nobox, Foxo3 (MP:0009093 oocyte degeneration)
Fzd1, Fshr, Cables1 (MP:0009094 abnormal endometrial gland morphology)
Hoxa11, Fzd1, Ash1l, Npc1, Esr1, Cenpb (MP:0009096 decreased endometrial gland number)
Lef1, Hoxa11, Igf2r, Lhcgr, Bmpr1b (MP:0009097 absent endometrial glands)
Epgn, Gcgr, Oprm1, Gcg, Grb10, Wdr13 (MP:0009108 increased pancreas weight)
E2f1, Col5a3, Slc2a2, Pdx1, Sik3 (MP:0009109 decreased pancreas weight)
Insig1, Pparg, Plin2, Samd4, Agpat2, Pck1, Bscl2 (MP:0009117 abnormal white fat cell morphology)
Lpin1, Lclat1, Pck1 (MP:0009122 decreased white fat cell lipid droplet size)
Fgl1, Cav1, Lep, Gnas (MP:0009124 increased brown fat cell lipid droplet size)
Cdkn1b, Ncor2, Lep, Agtr2, Esr1, Maf1 (MP:0009130 increased white fat cell number)
Tlr2, Fgf21, Pparg (MP:0009132 abnormal white fat cell size)
Ncoa3, Sertad2, Cnot3, Sra1, Adcy3, Pck1 (MP:0009136 decreased brown fat cell size)
Mc2r, Taf7l, Plin1, Arid5b (MP:0009137 decreased brown fat lipid droplet number)
Ca2, Adgrg2, Esr1 (MP:0009140 dilated efferent ductules of testis)
Pkhd1, Socs2, Pdx1 (MP:0009143 abnormal pancreatic duct morphology)
Pkd1, Pkhd1, Invs, Cys1, Pkd2, Bicc1 (MP:0009144 dilated pancreatic duct)
Rhbdf1, Pkd1, Ift88, Pzp2, Pgm3, Cys1, Atf4 (MP:0009145 abnormal pancreatic acinus morphology)
Atp8a2, Pdcd1, Vsir, Men1, Ptgs2 (MP:0009148 pancreas necrosis)
Ift88, Agtr2, Slc39a5 (MP:0009150 pancreatic acinar cell atrophy)
Pcsk2, Gcgr, Tnk1, Sirt2, Ndrg2, Men1 (MP:0009153 increased pancreas tumor incidence)
Vamp8, Gnptab, Sc5d, Bhlha15, AQP12A, Atf4 (MP:0009160 abnormal pancreatic acinar cell zymogen granule morphology)
Vamp8, Tk1, Sytl1, Neurog3, Cftr (MP:0009161 pancreatic acinar cell zymogen granule accumulation)
Insm1, Pparg, Neurog3 (MP:0009165 abnormal endocrine pancreas morphology)
Cys1, Neurog3, Pbx1 (MP:0009173 absent pancreatic islets)
Onecut1, Pax4, Eif2ak3, Pax6, INS, Neurog3, Glis3 (MP:0009174 absent pancreatic beta cells)
Gdf11, Pcsk2, Tle3, Aldh1b1, Sel1l, Ildr2, Nkx2-2, Pdx1 (MP:0009175 abnormal pancreatic beta cell differentiation)
Onecut1, Arx, Eif2ak3, Isl1, Neurog3, Glis3 (MP:0009178 absent pancreatic alpha cells)
Pcsk2, Tle3, Sel1l (MP:0009179 abnormal pancreatic alpha cell differentiation)
Pcsk2, Aldh1b1, Sec61a1 (MP:0009180 increased pancreatic delta cell number)
Onecut1, Insm1, Sox9, Mnx1, Glis3 (MP:0009181 decreased pancreatic delta cell number)

Collection: MGI Mammalian Phenotype 2017
